RAM/MOR signaling
Schizosaccharomyces pombe, Gene Ontology annotations

An intracellular signaling cascade that starts with the activation of S. cerevisiae Kic1p, which activate Mob2p and Cbk1p. Cbk1p phosphorylates Ace2p, which results in its nuclear translocation, where it regulates transcription of genes involved in polarity and morphogenesis.

Identifier: GO:0062200
Synonyms: morphogenesis Orb6 network; RAM/MOR signaling pathway
Parent terms: is a intracellular signal transduction
Aspect: biological process
Evidence codes: IMP mutant phenotype; NAS non-traceable author statement

Genes annotated directly (6):
- sog2 (leucine-rich repeat protein Sog2): involved in, IMP PMID:23649273
- mor2 (morphogenesis protein Mor2): involved in, IMP PMID:16096637
- mob2 (protein kinase activator Mob2): involved in, IMP PMID:12456722
- orb6 (serine/threonine protein kinase Orb6): involved in, IMP PMID:9636183
- pmo25 (mo25 family protein Pmo25): involved in, NAS
- nak1 (PAK-like kinase Nak1): involved in, NAS
